mitochondrial outer membrane translocase complex
Xenopus laevis, Gene Ontology annotations

A large complex of the mitochondrial outer membrane that mediates transport of proteins into all mitochondrial compartments.

Identifier: GO:0005742
Synonyms: mitochondrion outer membrane translocase complex
Parent terms: is a outer mitochondrial membrane protein complex
Child terms with annotated genes: SAM complex (4)
Aspect: cellular component
Evidence codes: IEA electronic annotation

Genes annotated directly (3):
- tomm20.S (translocase of outer mitochondrial membrane 20 homolog S homeolog): part of, IEA
- tomm6.S (translocase of outer mitochondrial membrane 6 S homeolog): part of, IEA
- tomm7.L (translocase of outer mitochondrial membrane 7 homolog L homeolog): part of, IEA

Further genes annotated to more specific terms (4):
- mtx1.S (metaxin 1 S homeolog)
- mtx2.L (metaxin 2 L homeolog)
- mtx2.S (metaxin 2 S homeolog)
- mtx3.L (metaxin 3 L homeolog)
